Organism: Homo sapiens
Source: Harmonizome dataset NURSA Protein Complexes
Set type: protein complex
Association: protein-protein complex associations by identification of protein in complex recovered using IP-MS
Measurement: protein complex by immuno-precipitation followed by mass spectrometry

Genes (69):
- RAD51 (RAD51 recombinase)
- XRCC5 (X-ray repair cross complementing 5)
- MAP4 (microtubule associated protein 4)
- GAR1 (GAR1 ribonucleoprotein)
- PBXIP1 (PBX homeobox interacting protein 1)
- CFAP206 (cilia and flagella associated protein 206)
- HSPA8 (heat shock protein family A (Hsp70) member 8)
- RBBP7 (RB binding protein 7, chromatin remodeling factor)
- HNRNPK (heterogeneous nuclear ribonucleoprotein K)
- TMPO (thymopoietin)
- PRKDC (protein kinase, DNA-activated, catalytic subunit)
- ACTG2 (actin gamma 2, smooth muscle)
- UBQLN4 (ubiquilin 4)
- XRCC6 (X-ray repair cross complementing 6)
- TUBB2A (tubulin beta 2A class IIa)
- IRF8 (interferon regulatory factor 8)
- RPL13 (ribosomal protein L13)
- HSPA6 (heat shock protein family A (Hsp70) member 6)
- TUBB6 (tubulin beta 6 class V)
- ADPRS (ADP-ribosylserine hydrolase)
- TOP2A (DNA topoisomerase II alpha)
- RPLP0 (ribosomal protein lateral stalk subunit P0)
- DLST (dihydrolipoamide S-succinyltransferase)
- NUMA1 (nuclear mitotic apparatus protein 1)
- H2AC7 (H2A clustered histone 7)
- LYZ (lysozyme)
- DSP (desmoplakin)
- TRAF6 (TNF receptor associated factor 6)
- HSPA2 (heat shock protein family A (Hsp70) member 2)
- RBM39 (RNA binding motif protein 39)
- HSPA1B (heat shock protein family A (Hsp70) member 1B)
- RPS3A (ribosomal protein S3A)
- TMOD3 (tropomodulin 3)
- RUVBL2 (RuvB like AAA ATPase 2)
- ACTG1 (actin gamma 1)
- TUBA3E (tubulin alpha 3e)
- CRBN (cereblon)
- SMARCE1 (SWI/SNF related BAF chromatin remodeling complex subunit E1)
- EXOSC10 (exosome component 10)
- FNBP4 (formin binding protein 4)
- HSP90AB1 (heat shock protein 90 alpha family class B member 1)
- EIF3C (eukaryotic translation initiation factor 3 subunit C)
- RIF1 (replication timing regulatory factor 1)
- HNRNPU (heterogeneous nuclear ribonucleoprotein U)
- DBT (dihydrolipoamide branched chain transacylase E2)
- DARS1 (aspartyl-tRNA synthetase 1)
- RPL10A (ribosomal protein L10a)
- PDHX (pyruvate dehydrogenase complex component X)
- RPS8 (ribosomal protein S8)
- DSG1 (desmoglein 1)
- GTF3C1 (general transcription factor IIIC subunit 1)
- DLAT (dihydrolipoamide S-acetyltransferase)
- FLNA (filamin A)
- HSPA5 (heat shock protein family A (Hsp70) member 5)
- BCR (BCR activator of RhoGEF and GTPase)
- UBQLN1 (ubiquilin 1)
- PCBP1 (poly(rC) binding protein 1)
- C4B (complement C4B (Chido/Rodgers blood group))
- MKI67 (marker of proliferation Ki-67)
- RFC2 (replication factor C subunit 2)
- PDHB (pyruvate dehydrogenase E1 subunit beta)
- TUBA1C (tubulin alpha 1c)
- LMNA (lamin A/C)
- FKBP15 (FKBP prolyl isomerase family member 15)
- TUBB (tubulin beta class I)
- TUBB7P (tubulin beta 7 pseudogene)
- RPL14 (ribosomal protein L14)
- TUBB4B (tubulin beta 4B class IVb)
- NUCLEOLIN (nucleolin multifunctional protein)

Set: BL6227 (PBXIP1)
